Gene list: PMC9174470-41598 2022 13488 MOESM4 ESM.xlsx-Table S6-ST12 Differential Gene Expression Analysis Of Cases And Controls In The Early Secretory Stage KLF6
Species: Homo sapiens
Database: Enrichr library Rummagene transcription factors
Study: PMC9174470
Set type: gene sets mined from supplementary tables of open-access papers
Resource: https://rummagene.com/

Genes (44):
- PLCE1 (phospholipase C epsilon 1)
- PLCH1 (phospholipase C eta 1)
- PLA2G4A (phospholipase A2 group IVA)
- PLCD3 (phospholipase C delta 3)
- PLA2G4B (phospholipase A2 group IVB)
- ALOX5 (arachidonate 5-lipoxygenase)
- PLCB2 (phospholipase C beta 2)
- FABP5 (fatty acid binding protein 5)
- NAT2 (N-acetyltransferase 2)
- PTPN22 (protein tyrosine phosphatase non-receptor type 22)
- PLCD1 (phospholipase C delta 1)
- PLCB3 (phospholipase C beta 3)
- PLD2 (phospholipase D2)
- TRPV1 (transient receptor potential cation channel subfamily V member 1)
- PLCB4 (phospholipase C beta 4)
- PLCG2 (phospholipase C gamma 2)
- PLA2G10 (phospholipase A2 group X)
- PLA2G6 (phospholipase A2 group VI)
- FABP5P3 (fatty acid binding protein 5 pseudogene 3)
- GDE1 (glycerophosphodiester phosphodiesterase 1)
- DAGLA (diacylglycerol lipase alpha)
- MGLL (monoglyceride lipase)
- PLCG1 (phospholipase C gamma 1)
- NAAA (N-acylethanolamine acid amidase)
- PTGS2 (prostaglandin-endoperoxide synthase 2)
- JMJD7-PLA2G4B (JMJD7-PLA2G4B readthrough)
- GDPD3 (glycerophosphodiester phosphodiesterase domain containing 3)
- PLCH2 (phospholipase C eta 2)
- PLD1 (phospholipase D1)
- PLA2G7 (phospholipase A2 group VII)
- ABHD4 (abhydrolase domain containing 4, N-acyl phospholipase B)
- PLCB1 (phospholipase C beta 1)
- ABHD12 (abhydrolase domain containing 12, lysophospholipase)
- ABHD6 (abhydrolase domain containing 6, acylglycerol lipase)
- PLCL1 (phospholipase C like 1 (inactive))
- NAT1 (N-acetyltransferase 1)
- PLA2G4F (phospholipase A2 group IVF)
- PLA2G4C (phospholipase A2 group IVC)
- PLA2G12A (phospholipase A2 group XIIA)
- FAAH (fatty acid amide hydrolase)
- PLCL2 (phospholipase C like 2)
- GDPD1 (glycerophosphodiester phosphodiesterase domain containing 1)
- FABP3 (fatty acid binding protein 3)
- NAPEPLD (N-acyl phosphatidylethanolamine phospholipase D)
